# DNA topoisomerase III-beta-TDRD3 complex

Organism: Candida albicans SC5314
Source: Gene Ontology annotations
Aspect: cellular component
Evidence codes: IBA biological aspect of ancestor

A protein complex that has DNA topoisomerase type I and RNA topoisomerase activities.

Genes annotated directly (1):
- CGA1: part of, IBA

Identifier: GO:0140225
Synonyms: Top3-beta-TDRD3 complex
Parent terms: is a protein-containing complex
